Organism: Homo sapiens
Source: miEAA, NPInter mature

microRNAs (4):
hsa-miR-543, hsa-miR-339-5p, hsa-miR-615-3p, hsa-miR-486-3p

microRNA set: CTC-459F4.5
